Gene set: Abdominal Symptom
Species: Homo sapiens
Database: Harmonizome dataset DisGeNET Gene-Phenotype Associations
Link: https://www.disgenet.org/browser/0/1/0/C0740651
Set type: phenotype
Association: gene-phenotype associations curated from genetic association studies
Measurement: genetic association by data aggregation from genome-wide association and other genetic association studies

Genes (17):
- AGA (aspartylglucosaminidase)
- CDC73 (cell division cycle 73)
- GCM2 (GCM transcription factor 2)
- GNAS (GNAS complex locus)
- GNB3 (G protein subunit beta 3)
- MEN1 (menin 1)
- OPN1SW (opsin 1, short wave sensitive)
- PAEP (progestagen associated endometrial protein)
- PRNP (prion protein (Kanno blood group))
- PYY (peptide YY)
- SERPING1 (serpin family G member 1)
- STX16 (syntaxin 16)
- TGM2 (transglutaminase 2)
- TNF (tumor necrosis factor)
- TNFRSF1A (TNF receptor superfamily member 1A)
- TPH1 (tryptophan hydroxylase 1)
- TRPV1 (transient receptor potential cation channel subfamily V member 1)
